Gene set: Rift Valley Fever
Species: Homo sapiens
Database: Enrichr library DisGeNET
Set type: genes associated with a disease
Resource: https://www.disgenet.org

Genes (19):
- DCTN4 (dynactin subunit 4)
- EIF4EBP1 (eukaryotic translation initiation factor 4E binding protein 1)
- ERCC2 (ERCC excision repair 2, TFIIH core complex helicase subunit)
- ERCC3 (ERCC excision repair 3, TFIIH core complex helicase subunit)
- FBXO3 (F-box protein 3)
- GTF2H1 (general transcription factor IIH subunit 1)
- GTF2H2 (general transcription factor IIH subunit 2)
- GTF2H3 (general transcription factor IIH subunit 3)
- GTF2H4 (general transcription factor IIH subunit 4)
- GTF2H5 (general transcription factor IIH subunit 5)
- IFNA2 (interferon alpha 2)
- IFNAR1 (interferon alpha and beta receptor subunit 1)
- IL1B (interleukin 1 beta)
- KHDRBS1 (KH RNA binding domain containing, signal transduction associated 1)
- NUDT16 (nudix hydrolase 16)
- NUP62 (nucleoporin 62)
- SQSTM1 (sequestosome 1)
- THOP1 (thimet oligopeptidase 1)
- TNF (tumor necrosis factor)
